Organism: Mus musculus
Source: Gene Ontology annotations
Aspect: biological process
Evidence codes: IMP mutant phenotype

Genes annotated directly (1):
- Mesp1 (mesoderm posterior 1): acts upstream of or within, IMP (occurs in cardiogenic plate) PMID:10393122

GO term: cardioblast migration
The orderly movement of a cardiac progenitor cell to form the heart field. Cardiac progenitor cells are non-terminally differentiated, mesoderm-derived cells that are committed to differentiate into cells of the heart. A cardioblast is a cardiac precursor cell. It is a cell that has been committed to a cardiac fate, but will undergo more cell division rather than terminally differentiating.
Identifier: GO:0003260
Parent terms: is a cell migration involved in heart formation
Child terms with annotated genes: cardioblast anterior-lateral migration (1); cardioblast migration to the midline involved in heart field formation (1)
